# SPL1 binding targets

Organism: Arabidopsis thaliana
Source: Plant Cistrome DAP-seq (O'Malley et al. 2016)
Assay: DAP-seq on native, methylated leaf genomic DNA
Peaks: 4570
Target rule: peak summit from 1,000 bp upstream to 200 bp downstream of the gene start

Genes with a peak near their start (1335):
AT3G07450, MNP, AT4G01280, CRK33, TCP9, AT4G18840, AT3G15890, PTF1, WRKY42, AT3G57540, AT3G53950, AT5G33439, AT3G09505, SSL4, AT1G79190, GPT1, AT1G53635, AT2G37030, AT1G48960, AT1G65820, TIP, AT3G59240, AT1G68390, AT5G52990, AT3G16432,
AT1G19115, MAKR1, AT5G18460, AT1G02813, AT1G06270, OTP81, BIGYIN, AT2G27160, GDU1, AT1G80700, AT2G33350, GLTP1, ARF10, FAR5, APG12B, AT3G25660, AT2G35460, AT5G47590, AT1G33925, CPK6, AT2G44304, AT1G57830, LEA, AT4G31980, AT4G35987,
AT1G31790, MIR398b, SKIP6, SPPL1, AT5G23700, AT3G52550, DR4, AT5G65000, cPT5, AT2G14878, AT1G67590, CYP716A1, LFY, HVA22K, CPT, AT5G48860, HEMC, AT2G05765, AT2G03270, SHA, AT5G23330, AT5G55131, AT1G67820, NF-YB4, AT2G17830,
AT5G56370, WRKY31, AT1G61970, XTH31, AT3G18362, AT5G09700, AT1G28030, AT1G28570, AT2G36290, CLE26, AT5G09940, AT1G56345, GR, ATCOAE, AT1G76770, AT5G49334, AT5G67350, TOM20-2, AHL22, SDG29, AT2G42955, AT5G27810, AT2G03260, AT5G44600, EBS1,
RAP2.1, AT2G41710, AT5G04840, AT3G57850, AT1G27750, LCR67, AT2G40935, ROXY1, AT3G02910, AT2G44300, AT1G77800, NRT2.3, AT1G16040, FSD1, EBS3, AT2G12935, IYO, AT2G22320, RHL41, AT2G45161, RABG3E, SAG12, AT5G04160, AT5G61560, BRU6,
AT7SL-1, HSFA1E, AT5G03360, GAE5, AT5G55135, AT1G80450, SYP121, RBP47C, NUC-L1, NDT1, PHS1, AT4G33560, AT5G10020, AT1G19210, AT2G32200, AT4G40050, AT4G37860, AT1G45165, AT1G75530, SPC98, AT4G27875, AFB3, AT1G01305, EXPA7, AT1G05650,
AT5G22320, GAF1, RALFL19, AT3G63290, AT4G28790, AT3G22560, iqd33, AT4G19430, AT2G47210, PR5K, RCAR1, DMP2, AT1G26370, AT2G47200, MCC1, GPX8, MEE29, AT1G76600, AT1G51670, AT1G69610, AT1G56150, CKX5, UGT84A1, AT4G40042, AT4G36790,
AT1G05805, MLP168, AT3G23633, RBP47C', AT5G40540, AT2G43450, AT3G11460, AT3G29635, PPC2, AT4G14230, AT4G27900, AT2G01370, AT5G55855, SIEL, NAC103, CRF3, OCT1, AT2G26865, AT3G09960, AT4G38860, OSB4, AT4G16230, AT1G62500, NHX6, AT5G47070,
AT5G63380, HAT3, AT2G43890, EPR1, AT3G25577, AT1G50020, AT3G13590, HB40, AT2G47844, AT3G18190, AT1G04501, UBC35, IPT8, AT2G38690, AT1G80970, CCH, AT1G20520, AT1G23510, NAC090, CYCD1;1, AT4G38280, AT3G28550, AT1G11280, AT3G27050, GPX7,
AT1G65483, BHLH101, AT2G28085, TT8, RD26, PYL3, AT5G47180, AT3G10610, HYD1, ATFP8, AT2G41810, AT2G31990, AT1G19290, AT2G25730, Mfl1, SYN1, MIR169c, GulLO4, AT2G01422, AT5G55505, EMB3012, AT4G30570, AT2G23171, AT5G39870, ROPGEF14,
HSF1, HB-3, AT5G56990, AT3G50800, PIRL6, AT3G60690, EMB1270, AT5G51890, AT5G08270, AT1G77765, AT1G24530, CLV3, ARF8, PYL7, AT3G47180, CCR2, AT1G55950, AT4G01090, AT4G25160, ASPG1, ASG4, PCB2, AT5G28090, AT2G04300, AT3G11830,
AT4G09440, AT1G22100, SK 11, AT1G45160, NHX8, AT4G28150, AT3G59630, ATOEP16-4, LEW3, CKX3, AT5G53260, ZAC, AT3G59660, YSL2, AT2G01023, MIR156d, AT4G36090, AT4G17020, AT3G32904, FDH, FRO5, AGF2, AT1G14040, RPN10, AT3G28500,
RLP41, TPR9, AT5G09560, AT5G39980, AT3G20557, AT3G09870, AT1G71200, HSP91, CYP707A2, AT1G56500, AT1G33840, GDAP1, AT5G53070, AT1G16350, AT1G14820, AT3G11510, AT1G77932, AT4G18650, CRR4, AT5G54890, AT5G62570, PMH1, AT4G17080, AT1G36060, AT5G67488,
AT3G19030, AT1G12450, TBL16, AT3G54310, AT2G31345, AT3G50895, AT2G43470, AT4G13720, AT1G47497, AT2G16365, AT3G61700, ZIP10, AT1G15970, AT5G51410, MTM2, AT3G17152, AT2G31010, KCS19, AT1G23500, AT5G59330, CHR18, AT4G17360, AT1G62950, NAP1;4, AT2G22590,
AT3G51440, AT1G21420, ZIP2, ATB' BETA, AT4G27880, AT4G39795, AT2G25130, AT4G15740, AT1G32010, AT1G16905, AT4G32360, AT3G05270, TK1b, AT3G12470, ABCF2, UGT73B3, AT2G17723, AT5G10980, AT5G39560, AT4G30820, IDH1, AT4G28140, ROS4, AT3G62820, AT5G04210,
MKK10, XTH14, APG1, TTL3, AT4G36610, AT5G37485, AT1G77260, AT5G56440, AT1G54575, PUP17, AT5G07040, AT3G47830, AT1G23440, ALMT1, WRKY22, AT1G26320, AtATG18a, GH9B7, MAN1, AT5G55508, PUT2, AT2G34080, AT1G70100, TY1, AT2G42560,
AT5G14550, AT5G45180, AT5G18430, AT3G12965, AT3G07340, AT5G46600, AT3G50790, AT5G57340, AT4G12370, UGT71C2, CML38, AT1G14260, AT1G68140, ABCI14, AT1G21340, AT1G02110, URO, AT3G07010, AT1G48315, AT3G03290, AT3G21600, PLP3b, NF-YC11, UBC18, AT1G12244,
AGL79, AT4G03410, KCS6, AT4G26675, AT5G12010, AT4G35670, GLA1, AT3G02220, AT1G09010, AT1G61260, AT4G14200, AT2G37730, AT3G51410, AT1G64450, RAV2, AT5G16810, AT5G57535, AT3G11740, ARR15, HB24, AT4G13572, WRKY71, AT1G03830, EML4, JMJ18,
AT4G15670, MES19, ERF2, CLP2, AT3G20610, AT4G28915, AT5G08180, LBD2, AT4G13730, MAP65-8, AT1G46840, AT1G61090, AT2G32710, AT1G05660, EXO70H3, RS40, AT1G48070, AT4G27560, DSPTP1, TGH, SIC, AT3G63270, SMZ, AT1G76360, AT3G09585,
AT1G71210, SDR2, B70, MSR2, CRF6, AT3G44190, AT3G29050, AT1G67910, AT2G47850, AT5G62200, AT5G24390, AT1G30320, AT3G05220, AT3G12840, STL2P, AT4G17765, TIM23-3, MOT1, AT5G39880, AT3G54085, FKBP15-1, AT1G11360, MPK18, AT4G18450, DAD1,
MIR408, AT4G15075, AT4G33400, OXS2, AT5G59970, AT2G43870, ABCI21, AT5G02850, AT5G39570, CYCD3;2, mMDH1, MYB50, AT2G14700, AT5G66820, PRXCA, AT4G05150, AT2G03660, LUL2, UMAMIT47, AT4G15160, SDG11, POR C, AT5G38290, NF-YB12, AT3G56320,
G6PD6, AT3G52440, DRM3, AT5G63180, AT2G42150, CYCD5;1, GH9A3, STP6, AT3G06125, AT3G02890, AT4G29240, MIR157d, NEK4, RPP4, AT1G24620, AT5G06050, AT1G31080, GATL6, MSL5, ALPHA DOX2, AT4G14240, AT1G76590, MIR167b, MIR397b, AT2G29830,
VND1, MEE39, SMT3, AT2G20480, AGD6, AT5G46720, AT5G09270, AT2G34990, TPR14, AT1G27350, AT2G23321, AT1G17410, AOX1A, PHYB, AT5G64460, ERD1, AT3G29560, AT2G38240, SLAH2, MAC3A, AT4G22485, AGL21, AT3G25011, UNE12, AT3G20300,
AT5G60010, AT1G50690, AT1G70280, AT1G56080, AT5G49470, ZW2, AT1G28630, AT2G38390, AT1G62490, AT1G29740, HA4, AT3G57460, PCK2, GG1, AT1G56350, AT5G41280, AT1G16360, AT5G21960, MYB53, SHV3, AT3G12440, AT2G36690, AT3G18180, AT1G16510, AT1G33470,
YUC11, FTSZ2-1, AT3G22436, SWEET10, AT4G10820, AT1G04778, AT3G48510, AT3G52740, IRX12, AT5G44585, HMGB3, STY2, AT1G49230, CYP706A2, WAVE2, TEL1, AT2G18110, SPPL4, UMAMIT32, AT1G07480, AT5G26260, AT1G63600, AT5G07940, AT3G25013, AT1G21530,
AT3G01580, AT5G16230, AT2G41550, AT1G49220, PGGT-I, AT5G17190, AT5G18950, AT4G03405, RRP41, AT1G77270, AT4G33945, SEC61 BETA, AT1G66930, AT3G22750, PNG1, AT1G52630, AT1G49290, MYB80, AT3G47630, AT5G65005, AT2G26470, AT5G59000, AT5G18661, AT3G63380, TET9,
NF-YB13, ACHT1, AT5G18475, AP1, AT3G60420, AT4G17760, AT3G50810, AT5G16470, AT3G21470, AT4G17200, HIT1, HA11, HB-8, AT5G61170, AT1G22800, AT2G24440, AT5G67050, ELF7, AT5G54300, TO2, AT1G77640, AT5G24593, AT5G17980, AT4G31360, TADA,
AT3G10060, GOS12, AT5G40250, AT1G12120, AT2G39920, AT5G20740, RAPTOR2, HAM1, AT1G12660, RAC3, AT3G11415, AHP4, AT5G49130, AT4G32475, PLT2, UGT74F2, IAA2, AT1G12130, AT3G09580, AT3G44784, PLDP2, AT3G17261, ALD1, AT4G26470, AT3G53250,
YLS2, SUMO5, AT1G03320, AT4G16560, SHY2, TT10, AT5G61470, AT3G57980, AT1G05675, AT1G69760, AT1G35550, AT4G32800, ISA1, AT4G19220, AT2G22122, AT1G06135, WRKY67, SS3, AT3G20220, AT4G21970, HSFA7A, AT2G33280, NAC061, ACLA-1, AT2G28710,
AT1G78910, AT5G64735, AVP1, SOM, AT5G26150, HPL1, PTAC12, AT5G37870, AT2G39240, AT4G15061, BSK2, GLX2-4, DLAH, AT5G67220, AT4G40040, AT5G48430, AT4G28300, ROPGEF9, AUF1, AT2G21990, AT3G29760, AT2G27680, MYB121, ENOC, AT5G55770,
CDS5, AT3G15534, AT1G75730, AT4G00030, AT3G61571, AT1G61093, RAB18, AT1G02320, AT2G44290, AT1G26180, PFD5, AT2G38920, AT2G14870, AT4G19130, AT1G78172, NOP10, AT4G22635, UMAMIT40, AT3G56880, AT1G08440, ERL1, AT3G58130, AT4G22620, AT3G44840, AT1G78030,
AT3G07760, AT2G37650, AT3G53470, AT3G29034, AT1G52930, EXL4, AT2G30310, AGL8, APK2A, AT3G62840, AT3G60320, AT5G01870, AT1G45230, A/N-InvD, AT3G58450, AT5G45950, MIR162b, AT5G43870, HAT2, AT1G49580, AT3G13433, AT5G56480, AT1G67105, AT2G43880, AT1G23150,
PHT1;3, AT4G34950, TIP2;2, AT5G19930, BRG2, AT1G68570, CYP78A8, AT1G47980, IPP2, AT5G65380, AT3G12410, GER2, FPS2, AT1G23149, AT4G15070, CCT, AT3G49550, AT1G15230, BAG7, AT2G02550, PDE345, DABB1, AT1G75740, AT4G22505, AT1G80630,
AT3G22072, GLK2, AT2G47830, AT3G62730, DND1, AT3G05685, AT5G45960, AT1G71410, AT5G25550, SAD1, SUT4, ETC1, AT2G29780, AT5G01542, AT1G61750, AT3G04010, IAA15, AT1G29720, AT3G11450, CAMBP25, AT1G21550, PAP10, SDG16, AT1G50732, PBRP,
AT3G22235, GRP16, AT4G15470, CYP76C2, AT1G59453, AT3G03960, AT2G19850, RLM1, MYC3, AT1G26720, AT1G47530, AT3G11385, CPN10, AT1G44120, AT3G23460, AT3G47380, LOX6, AIB, AT3G59570, AT1G21540, AT5G65660, AT2G34610, AT5G48650, GH9B1, ILR1,
AT1G69572, AT3G51360, AT2G43860, MIR857, GPCR, PI4K GAMMA 4, PKS4, RRS1, AT5G61090, AT5G19640, AT4G33060, AT5G16460, AT1G67148, NAC023, AT2G32220, AT2G33847, AT5G62910, CNX5, AT2G43300, AT3G04020, AT1G33490, AT2G04850, AT3G08840, AT1G78865, AT2G38820,
AT3G54802, AT1G12938, A/N-InvB, AT1G68280, AT5G49050, AT3G48298, MIM, AT4G03580, cPT9, AT3G12835, AT4G21140, AT3G24517, AT1G72410, MPK19, AT3G50430, GGPS6, LARP6c, AT5G60080, ABCG22, BGLU24, 3xHMG-box1, AT3G15960, J2, AT2G39490, TPS11,
STN7, GSTT2, AT5G38212, AT4G12710, AT3G01085, RLP57, RLF, AT3G56408, AT1G67700, AT4G02820, AT5G11930, GAD, AT3G62890, AT3G13223, AT4G31350, AT5G62280, PDE135, NRPB1, AT5G05050, CYP71B29, TT7, CTF18, AT4G25400, AT1G31270, AT4G31875,
BBM, AT4G39300, SOT18, AT5G01720, SPL11, HCD1, AT4G37820, AT3G27900, AT4G31740, AT3G56330, AT4G40011, AT3G44790, RL3, HEB1, MIR398c, ATM, AT3G42570, RR16, LSH8, SKdZeta, CRR21, AT1G76878, AT5G05370, AT5G01732, AT5G12880,
AT3G46310, AT5G09876, AT3G47980, AT4G17370, DPA, GILP, AT5G02050, AT1G30730, AT5G07650, AT5G08565, FRU, AT5G57410, SPL9, WRKY4, AT1G08315, AT1G06645, AT3G26480, PPOX, AT3G46070, PGM2, AT5G45060, SMC6A, AT3G46630, AT5G18740, AT5G06670,
AT3G57700, AT1G06650, TED6, AT5G42140, AT3G57800, PDIL5-3, MIR162a, AT5G37840, AT3G18120, TUB8, AT4G13110, AT1G21560, AT5G19940, ML5, AT3G49190, MEE3, AT5G23989, AT5G24210, AT5G07400, AT3G60238, PAB6, GH3.3, AT2G28660, AT1G76580, AT1G10980,
AT1G48170, AT1G55340, AT4G35263, CINV1, AT5G38910, AT1G20795, AT5G10710, AT3G21940, AT3G55735, AT3G13224, SLAH3, DFL2, ERF4, TEM1, AT3G59890, AT5G20190, AT1G28020, AT1G11940, AT5G51110, LAP2, AT2G07687, BIK1, AT1G17160, AT1G65560, AT2G38695,
AT2G36295, AT1G26470, AT5G42700, AT4G35810, AT4G28160, AT2G16800, AT2G16594, AT3G43910, AT3G02060, AT1G11930, NINJA, AT2G18860, AT5G37490, NAC015, AT4G33810, CLE2, AT1G67920, AT3G17720, WNK2, GSTF2, PDE312, GIP1, HAT9, AT4G38225, AT4G22650,
AT5G27220, AT5G54700, AT1G78040, AT5G10690, RPS10, AT1G73440, SAUR36, Phox4, AGL66, AT2G19210, SAG29, AT1G29810, WRKY12, TPD1, AT1G51410, AT3G19274, AT4G10130, AT2G28680, AT1G01500, AT3G46300, HTA8, AT5G19750, AT5G61890, AT1G76480, AT2G04845,
AT1G76830, AT3G61610, AT1G67410, EMB3143, PAR1, AT3G15604, LPP4, AT4G31860, AT1G20040, AT1G65170, AT5G27170, AT2G02148, AT4G23760, RR2, AT2G20920, AT1G63100, AT1G09650, AT2G34280, AT1G27090, AT3G54804, AT2G39500, AT5G01050, AT5G03350, AT3G04170, AT1G71420,
FBH3, AT4G04690, AT3G11770, AT5G43660, KMS1, AT3G59850, RKD3, MAPKKK5, LEA14, ALL1, AT2G26920, AT2G15000, AT3G04760, SYP72, AT4G39750, MIR397a, CNGC15, GLR3.5, AT4G27510, TOP1BETA, AT1G11780, AT2G45610, VIN3, AT5G51980, AT5G03310,
MLO12, AT3G47965, AT4G22630, PRHA, BT5, AT4G05095, AT1G80500, MC4, AT3G21460, NUDT22, AT4G15660, MES6, SCE1, LCR22, AT1G27550, MSRB8, AT3G15040, PUM12, AT1G76210, AT5G57170, AT1G68400, AT1G20690, AT4G22240, AT4G27980, LOG4,
AT3G45490, ASY2, ST4B, AT4G05632, AT2G44370, APL3, AT1G50510, AT3G19680, MAF4, AT2G36485, GDH1, BGLU14, ATLP-1, AT5G54067, PRA1.B2, BGAL17, AT4G30010, AT5G42203, AT2G32310, AT5G27730, AT3G55780, BRCC36A, ACA7, AT1G53440, AT2G46915,
AT5G45450, MIR169n, AT4G25920, GRF8, ZFP11, AT4G27700, AT1G15240, AT4G20190, EBF1, AT1G17350, AT5G19680, UBP5, AT3G59670, AT3G53990, RAPTOR1, AT1G80640, G2484-1, AT5G54040, AT2G16790, AT3G11825, BIP1, AT3G49210, AT3G57780, NRAMP6, NUFIP,
AT2G36210, AT3G46540, AGT2, CIPK9, AT1G28640, AT1G65481, PGSIP7, AT4G32430, CYP71B21, UBP14, AT1G22660, AT5G11900, COPT2, AT3G12590, NUDT16, AT2G13350, AT2G41231, AT1G26916, CLE27, ATS1, AT4G10140, LCR12, AT3G62735, IPT7, AT1G01450,
TH9, CAX3, NCED3, AT4G16670, FBH4, AT3G57620, AT1G23580, AT3G48980, AT3G01705, CaS, AT4G09130, AT1G13380, AT1G60320, AGC1.5, AT4G16748, AT2G35450, AT1G48080, ATN1, AT3G06520, TT2, AT3G58440, CLE40, EXPA12, AT4G15700, AT1G01630,
RCK, SQS1, AT1G56320, AT3G18360, BBX13, NUP1, ZIP5, AT5G08300, CYP709B3, NIT1, AT5G65340, GPP1, CPL1, BT4, AT2G21220, AT2G42750, CYP714A1, AT1G50680, AT2G17442, AT1G65220, AT3G04980, AT5G19050, AT2G24510, OTP43, AT2G15345,
AT1G62780, AT2G42760, AT1G05577, AT5G36160, AT3G27270, AT3G12830, AT2G16660, TMAC2, AT4G12130, HHP4, LECRKA4.1, PUP2, RSY3, BGLU7, UCP3, AT4G22160, AT5G46930, AT3G21650, AT5G02060, AT3G51340, AT1G49520, AT3G20555, AT4G26680, AT1G72141, AT5G41760,
SCAR4, AT5G10120, AT4G39235, AT5G45920, EMB2423, AT1G53250, EMB1674, AT2G30780, AT5G10700, AT1G63410

Family: SBP
Product: squamosa promoter binding protein-like 1
GEO sample: GSM1925628
